MAFG (MAF bZIP transcription factor G)
Homo sapiens, TFLink, small-scale evidence

Targets (2):
- NQO1 (NAD(P)H quinone dehydrogenase 1): chromatin immunoprecipitation assay, electrophoretic mobility shift assay, inferred by curator [GTRD, HTRI, ReMap, TRRUST]; PMID 29126285, 11013233, 27924024, 29087512, 22900683
- MLH1 (mutL homolog 1): chromatin immunoprecipitation assay, inferred by curator [GTRD, ReMap, TRRUST]; PMID 29087512, 25219500, 29126285, 27924024
